# regulation of modification of postsynaptic structure (GO:0099159)

Organism: Homo sapiens
Source: miEAA, GO Annotations indirect mature

microRNAs (91):
hsa-miR-592, hsa-miR-185-5p, hsa-miR-200c-3p, hsa-miR-331-5p, hsa-miR-4529-5p, hsa-miR-6800-3p, hsa-miR-3934-5p, hsa-miR-548z, hsa-miR-3646, hsa-miR-764, hsa-miR-4779, hsa-miR-541-3p, hsa-miR-3187-3p, hsa-miR-4520-3p, hsa-miR-483-3p, hsa-miR-1227-5p, hsa-miR-4725-5p, hsa-miR-133a-5p, hsa-miR-4446-3p, hsa-miR-7110-3p, hsa-miR-490-3p, hsa-miR-4517, hsa-miR-2278, hsa-miR-6769b-3p, hsa-miR-597-5p,
hsa-miR-133b, hsa-miR-125a-3p, hsa-miR-4726-5p, hsa-miR-4520-2-3p, hsa-miR-3936, hsa-miR-6733-3p, hsa-miR-6778-5p, hsa-miR-3183, hsa-miR-200b-3p, hsa-miR-483-5p, hsa-miR-31-5p, hsa-miR-504-3p, hsa-miR-6762-5p, hsa-miR-4723-3p, hsa-miR-3613-3p, hsa-miR-548ac, hsa-miR-218-5p, hsa-miR-6847-5p, hsa-miR-4687-3p, hsa-miR-146a-5p, hsa-miR-6816-3p, hsa-miR-124-3p, hsa-miR-2467-3p, hsa-miR-155-5p, hsa-miR-221-3p,
hsa-miR-654-5p, hsa-miR-548bb-3p, hsa-miR-4456, hsa-miR-6845-5p, hsa-miR-200b-5p, hsa-miR-320c, hsa-miR-128-1-5p, hsa-miR-548d-3p, hsa-miR-128-2-5p, hsa-miR-4640-5p, hsa-miR-3678-3p, hsa-miR-340-5p, hsa-miR-6769b-5p, hsa-miR-5583-3p, hsa-miR-6769a-5p, hsa-miR-548h-3p, hsa-miR-1233-5p, hsa-miR-6768-3p, hsa-miR-6877-5p, hsa-miR-6499-3p, hsa-miR-6509-5p, hsa-miR-504-5p, hsa-miR-577, hsa-miR-607, hsa-miR-1252-3p,
hsa-miR-375-3p, hsa-miR-4753-5p, hsa-miR-92a-2-5p, hsa-miR-1304-3p, hsa-miR-6881-5p, hsa-miR-6508-3p, hsa-miR-31-3p, hsa-miR-4741, hsa-miR-4519, hsa-miR-146b-5p, hsa-miR-4675, hsa-miR-122-5p, hsa-miR-2054, hsa-miR-101-3p, hsa-miR-4722-5p, hsa-miR-4721
